Organism: Homo sapiens
Source: Gene Ontology annotations
Aspect: cellular component
Evidence codes: IBA biological aspect of ancestor; IDA direct assay; IMP mutant phenotype; IPI physical interaction

Genes annotated directly (4):
- BCKDHA (branched chain keto acid dehydrogenase E1 subunit alpha): part of, IDA PMID:10745006; IPI PMID:3593587; IDA PMID:7883996; IDA PMID:9582350; 1 more
- BCKDHB (branched chain keto acid dehydrogenase E1 subunit beta): part of, IDA PMID:10745006; IMP PMID:2022752; IPI PMID:3593587; IDA PMID:9582350; 1 more
- DBT (dihydrolipoamide branched chain transacylase E2): part of, IPI PMID:3593587; IBA
- DLD (dihydrolipoamide dehydrogenase): part of, IDA PMID:3593587; IPI PMID:3593587

GO term: branched-chain alpha-ketoacid dehydrogenase complex
A multi-enzyme complex that catalyzes the oxidative decarboxylation of branched-chain alpha-ketoacids derived from L-leucine, L-isoleucine, and L-valine to branched-chain acyl-CoAs. The complex comprises multiple copies of three enzymes referred to as E1, E2 and E3: branched-chain alpha-ketoacid dehydrogenase (E1, a heterotetramer of two alpha and two beta subunits), dihydrolipoyl transacylase (E2), and dihydrolipoamide dehydrogenase (E3). Additional proteins may also be present.
Identifier: GO:0160157
Synonyms: BCKD complex; BKDH complex
Parent terms: is a alpha-ketoacid dehydrogenase complex; is a transferase complex
